Organism: Homo sapiens
Source: Rat Genome Database disease ontology annotations
Evidence codes: ISO sequence orthology

Genes annotated directly (1):
- TLR4 (toll like receptor 4): ISO PMID:12781911

Further genes annotated to more specific terms (15):
- CD274 (CD274 molecule)
- STAT1 (signal transducer and activator of transcription 1)
- CLEC12A (C-type lectin domain family 12 member A)
- NFKB2 (nuclear factor kappa B subunit 2)
- WAS (WASP actin nucleation promoting factor)
- PDCD1 (programmed cell death 1)
- IL21R (interleukin 21 receptor)
- IFNGR1 (interferon gamma receptor 1)
- STAT2 (signal transducer and activator of transcription 2)
- IRF9 (interferon regulatory factor 9)
- IL33R (interleukin 33 receptor)
- NFKB1 (nuclear factor kappa B subunit 1)
- IFNAR1 (interferon alpha and beta receptor subunit 1)
- NCR1 (natural cytotoxicity triggering receptor 1)
- IRF7 (interferon regulatory factor 7)

Disease: viral meningitis
A meningitis that has material basis in a viral infection.
Identifier: DOID:10310
Synonyms: viral meningitides
Parent terms: is a Central Nervous System Viral Diseases; is a meningitis
Child terms with annotated genes: lymphocytic choriomeningitis (15)
